# mmu-miR-714 (microRNA 714)

Organism: Mus musculus
Source: RegNetwork

Targets (100):
Zfp474, Lrrc1, Unc5b, Plp1, Blcap, Cers5, Slc35e4, Spata18, Cib1, Sec61a2, Denr, Pitx3, Socs2, Ttl, Lyzl4, Ppm1g, Snd1, Parp6, Msmo1, 2410022M11Rik, Prdm16, Igsf5, Slc29a1, Mybl2, Vps37d,
Celsr2, Sec14l2, Gtpbp2, Ccar2, Bcl9, Sec31a, Bap1, Gata6, Cfap141, Mamstr, Aplp2, Ppp2cb, Trpa1, Celf4, Krt71, Chmp4b, Ube2d1, Map1lc3a, Akna, Tlcd3a, Wnt7a, Cnih1, Anks1b, Lhx4, Numbl,
Styk1, Fabp5, Ell, Il1f10, Triqk, Msn, Hoxa4, Gpr22, Cdx2, Tnfsf13b, Cfap20, Carmil3, Hr, Tspan33, B4galt3, Emx2, Zzz3, Snta1, Ccl21a, Samd1, Fam90a1b, Efna4, Mtx1, Ap2a1, Leng8,
Ttn, Tspyl2, Ttc17, Cish, Ggt7, Pou2f2, Gapvd1, Apbb2, Zfp185, Capzb, Mll2, Rasgrp4, Cdkn1c, Kcnmb4, Erlec1, Wwtr1, Isoc1, Egln2, Tbr1, Ccl21c, Aph1a, Hp1bp3, Hoxd3, Isoc2b, Ppfibp2
